Organism: Caenorhabditis elegans
Source: WormEnrichr library Coexpression Predicted GO Biological Process 2018
Set type: genes predicted for the term from their co-expression with genes already linked to it

Genes (200):
egl-44, coh-1, ttx-1, rap-2, srh-97, plx-2, mig-10, R03E9.2, bicd-1, aat-3, cfz-2, kal-1, pat-2, mec-8, stn-1, dpy-23, ccf-1, sup-26, sqt-3, C14B9.2, cnt-2, sec-15, ebp-1, tsp-14, lrch-1,
ina-1, sdpn-1, let-413, fmi-1, frm-2, sor-1, hlh-1, cst-1, hbl-1, ebax-1, mab-20, aps-2, phy-2, set-30, hst-3.1, mig-15, srh-47, let-4, tln-1, cst-2, sma-1, lgl-1, egl-46, lam-2, jac-1,
clec-78, srh-275, cyn-5, crt-1, vab-3, syd-2, let-268, ftt-2, afd-1, pat-6, dpy-2, col-121, grdn-1, cdh-4, dep-1, hlb-1, cwn-2, dgn-1, ajm-1, unc-112, sdn-1, hsp-3, alg-1, blmp-1, ddr-1,
lin-17, ceh-34, F43B10.1, unc-129, shn-1, uggt-1, acn-1, plpr-1, epi-1, hid-1, chd-3, unc-45, tag-196, acdh-10, tni-1, F14B4.1, sec-16A.2, D1005.2, B0198.3, dpy-7, dpy-27, gid-2, unc-78, ptp-3, R09E10.5,
efn-2, unc-84, dpy-3, syg-1, lev-8, slt-1, glf-1, zoo-1, ceh-20, daf-19, rrc-1, unc-70, ksr-1, dys-1, spc-1, sup-12, C31H5.1, srh-118, dlg-1, rgl-1, ced-11, uig-1, unc-73, ldb-1, C17H11.6,
ten-1, deb-1, T04B8.5, gldi-4, mig-2, cdh-3, zag-1, nid-1, snf-1, myrf-2, srh-244, nhr-3, pxn-2, let-653, acy-3, grh-1, jmjd-3.1, nab-1, toca-1, aqp-2, his-71, nsy-4, pha-4, cysl-1, unc-83,
asd-2, col-99, sax-3, pdi-2, hst-3.2, klc-2, efn-4, dhp-2, Y67D8C.9, crb-1, cam-1, syg-2, gei-4, ptrn-1, eps-8, ral-1, sul-1, daf-3, gldi-7, magi-1, sup-37, elks-1, lam-1, gap-2, apa-2,
rhgf-2, unc-44, pmk-3, chw-1, slo-1, atgp-1, dre-1, unc-6, Y9C9A.13, mig-6, unc-5, atf-2, pfn-3, dpy-17, unc-97, dpy-18, nhr-25, col-76, acr-8, madd-2, cwn-1, git-1, dnj-7, F47G4.4, vav-1

Gene list: striated muscle cell differentiation (GO:0051146)
